TRX2
Saccharomyces cerevisiae, YeastEnrichr library PPI Hubs BioGRID 2018

Set type: interaction partners of the named gene

Genes (57):
- TSA1 (thioredoxin peroxidase TSA1)
- BFR1 (Bfr1p)
- MYO1 (myosin 1)
- RPT5 (proteasome regulatory particle base subunit RPT5)
- ARF1 (Arf family GTPase ARF1)
- PXA2 (ATP-binding cassette long-chain fatty acid transporter PXA2)
- SRO9 (Sro9p)
- DDIT4L
- SRX1 (sulfiredoxin)
- AHP1 (thioredoxin peroxidase AHP1)
- YKR104W (uncharacterized protein)
- NAB2 (mRNA-binding protein NAB2)
- TOM1 (E3 ubiquitin-protein ligase TOM1)
- HSP104 (chaperone ATPase HSP104)
- LNX1
- TIF1 (translation initiation factor eIF4A)
- SSB1 (Hsp70 family ATPase SSB1)
- SSA2 (Hsp70 family chaperone SSA2)
- DPH2 (2-(3-amino-3-carboxypropyl)histidine synthase)
- TEF2 (translation elongation factor EF-1 alpha)
- YAP1 (DNA-binding transcription factor YAP1)
- SSA1 (Hsp70 family ATPase SSA1)
- LAS17 (actin-binding protein LAS17)
- SSB2 (Hsp70 family ATPase SSB2)
- TRX1 (thioredoxin TRX1)
- GTT2 (glutathione transferase GTT2)
- SEC18 (AAA family ATPase SEC18)
- MET16 (phosphoadenylyl-sulfate reductase (thioredoxin))
- SPT10 (Spt10p)
- HSP82 (Hsp90 family chaperone HSP82)
- PTC7 (type 2C protein phosphatase PTC7)
- SAM50 (SAM complex subunit SAM50)
- MAD2 (spindle checkpoint protein MAD2)
- CCP1 (cytochrome-c peroxidase)
- SPO12 (Spo12p)
- MXR1 (peptide-methionine-S-sulfoxide reductase)
- TRR1 (thioredoxin-disulfide reductase TRR1)
- PXA1 (ATP-binding cassette long-chain fatty acid transporter PXA1)
- DHH1 (DExD/H-box ATP-dependent RNA helicase DHH1)
- CDC28 (cyclin-dependent serine/threonine-protein kinase CDC28)
- RIX7 (putative AAA family ATPase RIX7)
- RPN10 (proteasome regulatory particle base subunit RPN10)
- YKL069W (L-methionine (R)-S-oxide reductase)
- TIF2 (translation initiation factor eIF4A)
- RPP1A (ribosomal protein P1 RPP1A)
- RVB1 (RuvB family ATP-dependent DNA helicase pontin)
- SPT21 (Spt21p)
- GPX2 (glutathione peroxidase GPX2)
- HSC82 (Hsp90 family chaperone HSC82)
- TEF1 (translation elongation factor EF-1 alpha)
- TSA2 (thioredoxin peroxidase TSA2)
- RPN11 (proteasome regulatory particle lid subunit RPN11)
- ULP1 (SUMO protease ULP1)
- NFT1 (putative multidrug transporter NFT1)
- PFK26 (6-phosphofructo-2-kinase)
- RIC1 (Ric1p)
- AIM46 (Aim46p)
